Organism: Homo sapiens
Source: Enrichr library PFOCR Pathways 2023
Set type: genes read from a pathway figure of a published paper
Resource: https://pfocr.wikipathways.org/

Genes (25):
CNTN4, HGF, CCL17, CLEC7A, PARD6A, PARD3, SGTA, MET, BMP10, PDGFA, KREMEN1, DKK1, TEC, PRKCZ, CCN4, TNFSF4, SELP, FRZB, THBS1, NID2, TNFRSF4, DKK4, SELL, PPIF, DDR2

Gene set: PMC6748047 F2
Study: PMC6748047
